Organism: Homo sapiens
Source: Enrichr library Rummagene transcription factors
Set type: gene sets mined from supplementary tables of open-access papers
Resource: https://rummagene.com/

Genes (35):
- UTP23 (UTP23 small subunit processome component)
- TTLL7 (tubulin tyrosine ligase like 7)
- RBMS3 (RNA binding motif single stranded interacting protein 3)
- CACNG3 (calcium voltage-gated channel auxiliary subunit gamma 3)
- KCTD14 (potassium channel tetramerization domain containing 14)
- WFDC3 (WAP four-disulfide core domain 3)
- BARHL2 (BarH like homeobox 2)
- INIP (INTS3 and NABP interacting protein)
- NMBR (neuromedin B receptor)
- FGF21 (fibroblast growth factor 21)
- OLFML3 (olfactomedin like 3)
- ACOT7 (acyl-CoA thioesterase 7)
- ATP10A (ATPase phospholipid transporting 10A (putative))
- NEK2 (NIMA related kinase 2)
- ID4 (inhibitor of DNA binding 4)
- BIRC7 (baculoviral IAP repeat containing 7)
- S100A5 (S100 calcium binding protein A5)
- CCNB2 (cyclin B2)
- SPDEF (SAM pointed domain containing ETS transcription factor)
- TOPBP1 (DNA topoisomerase II binding protein 1)
- SNAP29 (synaptosome associated protein 29)
- NEK9 (NIMA related kinase 9)
- ENTPD3 (ectonucleoside triphosphate diphosphohydrolase 3)
- SERPINB7 (serpin family B member 7)
- LRMDA (leucine rich melanocyte differentiation associated)
- HYLS1 (HYLS1 centriolar and ciliogenesis associated)
- ISLR (immunoglobulin superfamily containing leucine rich repeat)
- ZBTB49 (zinc finger and BTB domain containing 49)
- RDH5 (retinol dehydrogenase 5)
- MUC1 (mucin 1, cell surface associated)
- BCL2L13 (BCL2 like 13)
- PTPN5 (protein tyrosine phosphatase non-receptor type 5)
- SLC25A3 (solute carrier family 25 member 3)
- KRT75 (keratin 75)
- AP1AR (adaptor related protein complex 1 associated regulatory protein)

Gene set: PMC3470785-NIHMS377161-supplement-3.pdf-421-HOXB1 HOXB1
Study: PMC3470785
